Transcription factor: ZSCAN25 (zinc finger and SCAN domain containing 25)
Species: Homo sapiens
Database: ChEA3 tissue library, prostate
Content: genes co-expressed with the factor in samples of this tissue

Co-expressed genes (300):
SDHAP2, RREB1, RP11-192H23.4, EHMT1, BBS5, C15orf40, RBM33, FOXK1, TRRAP, ZNF394, HDAC4, TNRC18, SLC22A20P, IRGQ, ZZEF1, SPDYE16, MROH1, PIGL, SIPA1L3, PLCXD1, MYH7B, STAG3L3, DNAH1, C2, SLC37A2,
GARRE1, PLEKHM1P1, KMT2D, C2CD3, URB1, METTL21A, SLC38A9, UBR4, KMT2C, MSH5, TRAPPC12, ZNF469, STAG3L5P, SFXN5, SLC12A9, LRCH3, KATNIP, FLCN, TAF8, RBM28, ACTR3C, PROB1, MYO9B, DTX2P1, EVC,
DPY19L2P2, ZNF746, ZNF8, CICP14, ANKMY1, AKNA, ZNF250, SZT2, ZBTB16, WDR97, BICRA, FGD2, CHST12, DOP1B, ALMS1, VPS53, TET3, PLIN5, IGSF9B, RP11-274B21.4, VPS13D, POLR2J2, AP5Z1, ZNF445, RP11-188C12.2,
MTMR3, HINFP, SFI1, SSBP2, SLC60A2, AMBRA1, PKD1P6, TNS1, CCDC142, KDM4B, EFCAB12, HCAR1, NUTM2G, VRK3, KIAA1671, PKD1, RNASE10, ANKLE2, PROSER3, SPDYE2, AP3B2, RIMS2, SMG1P3, MAU2, EP400,
ATXN7L1, LRRTM4, RILPL2, MDN1, ZNF264, CCDC57, KIF13B, POLR2J3, RNF213, HECTD4, RAD51D, ZNF7, CYP3A5, SRCAP, OBSCN, TRIM73, RP11-5A19.5, DOCK4, RP11-216M21.1, TNXB, PKD1P1, MINDY4, TEP1, ZNF333, MRNIP,
TCF7, HERC2, OPA3, CASZ1, EPG5, RASEF, MEGF6, KANSL1, TRANK1, DMWD, CCDC40, ST3GAL2, SMG1P1, LENG8, CEP89, RSPH3, BCAS3, SPEN, SETBP1, CES3, PRR34, PKHD1, SEC16A, LRP1, ZFYVE26,
TRAPPC9, GIGYF1, CABIN1, RBM15, EXD3, CUL9, RP11-452D2.2, SNRNP70, SNED1, SETD1B, LA16C-431H6.6, ACSF3, RTEL1-TNFRSF6B, CICP27, NT5DC3, CDK13, NR2C2, KAT6A, KALRN, CATSPERG, ZNF101, WTIP, PCDHGA9, ZBTB25, AC004980.7,
UTY, SLC27A1, ATP6V0A2, AGFG2, EP300, PCDHGA8, RP11-252A24.2, LMTK2, SPDYE3, SLCO5A1, CIITA, NCKAP5L, TBC1D8, ZNF783, ARHGEF34P, RGPD5, ACVR2B, MYO15B, RGS12, SMG1P5, ATAD2B, SLC35E3, COL27A1, NCOR2, PABIR3,
CDKL5, PHLPP1, MACF1, PEAK1, ZNF407, GTF2IRD1, PHLDB3, TNRC6B, ARID1A, PNPLA7, ORAI2, LRCH4, CLEC16A, PCDHGA6, PMS2P3, DIP2A, MS4A4E, ARID1B, MED9, RABGAP1L, L3MBTL1, WDR27, P2RX5-TAX1BP3, PEX26, PCDHGA11,
TACC2, KMT2B, RP11-274B21.1, TRIO, TMEM106A, MECP2, SNX29, RP11-308D16.2, WNK2, SHANK2, SMG1P4, CREB3L2, AFF1, CREBBP, GTF2IRD2, ZKSCAN1, TIPE1, CACNG8, HIF3A, GOSR1, RP11-974F13.5, RP11-958N24.1, TSC1, THADA, DIS3L2,
ZNF713, TRMT44, NRDE2, MTO1, DOCK8, AHNAK, GTF2IP13, DDX19A, ANGPTL8, CA5A, CUX1, ZNF324, ZNF429, PLEKHM1, LRRC37A4P, ACOX3, MZF1, ZNF382, MAPKAPK5, MLLT6, TUBGCP6, ANKS3, TSSC2, TBCK, RP11-10O17.1,
KLHL29, RP11-514P8.6, SYMPK, G6PC1, SPDYE5, ARHGAP26, SCUBE3, CHD7, TSNARE1, ZNF765, SLC27A5, SCLY, ANKRD30BL, UBN2, ZNF611, C5AR2, RGMA, TRIM56, FBXL20, AMDHD1, COL4A4, MED13L, ZNF490, PCDHGA5, RP11-274B21.3
